Urticaria
Homo sapiens, Enrichr library PhenGenI Association 2021

Set type: genes mapped to variants associated with a trait
Resource: https://www.ncbi.nlm.nih.gov/gap/phegeni

Genes (9):
ABI3BP, BANK1, CTBP2P4, DDX18P4, HLF, IFT43, PPP3CA-DT, RAD51B, RIMS1
